Rutaecarpine
Homo sapiens, DSigDB

Evidence: ChEMBL activity

Targets (8):
- NPC1 (NPC intracellular cholesterol transporter 1): Potency 2909.3 nM
- RAB9A (RAB9A, member RAS oncogene family): Potency 2909.3 nM; Potency 1778.3 nM
- SMN1; SMN2: Potency 7943.3 nM
- HSD17B10 (hydroxysteroid 17-beta dehydrogenase 10): Potency 25118.9 nM
- HIF1A (hypoxia inducible factor 1 subunit alpha): Potency 15848.9 nM
- THPO (thrombopoietin): Potency 316.2 nM
- ATAD5 (ATPase family AAA domain containing 5): Potency 3262.9 nM; Potency 8196.1 nM
- CYP1A2 (cytochrome P450 family 1 subfamily A member 2): AC50 316.23 nM
